PD176726
Homo sapiens, Probes & Drugs

Targets (5):
- CHRM5 (cholinergic receptor muscarinic 5): biochemical pActivity 5.63
- CHRM2 (cholinergic receptor muscarinic 2): biochemical pActivity 5.63
- CHRM3 (cholinergic receptor muscarinic 3): biochemical pActivity 5.63
- CHRM1 (cholinergic receptor muscarinic 1): biochemical pActivity 5.63
- CHRM4 (cholinergic receptor muscarinic 4): biochemical pActivity 5.63
